# response to UV-C

Organism: Macaca mulatta
Source: Gene Ontology annotations
Aspect: biological process
Evidence codes: IEA electronic annotation

Any process that results in a change in state or activity of a cell or an organism (in terms of movement, secretion, enzyme production, gene expression, etc.) as a result of a UV-C radiation stimulus. UV-C radiation (UV-C light) spans the wavelengths 100 to 280 nm.

Genes annotated directly: involved in, IEA (6):
- BCL3 (BCL3 transcription coactivator)
- DCUN1D3 (defective in cullin neddylation 1 domain containing 3)
- MAP3K4 (mitogen-activated protein kinase kinase kinase 4)
- POLH (DNA polymerase eta)
- WRN (WRN RecQ like helicase)
- YY1 (YY1 transcription factor)

Identifier: GO:0010225
Synonyms: response to germicidal ultraviolet light stimulus; response to germicidal ultraviolet radiation stimulus; response to shortwave ultraviolet light stimulus; response to shortwave ultraviolet radiation stimulus; response to UV-C light stimulus; response to UV-C radiation stimulus
Parent terms: is a response to UV
